# SM1L.aaa

Organism: Caenorhabditis elegans
Source: Alliance of Genome Resources curated wild-type expression

post-embryonic cell of pedigree SM1L.aaa

Genes expressed here (1):
- dig-1 (Mesocentin): (Nematoda Life Stage, in situ reporter) PMID:16887823

Identifier: WBbt:0007286
Parent terms: is a post-embryonic cell
